Organism: Homo sapiens
Source: UniBind robust binding sites (part 4 of 7)
Method: ChIP-seq peaks with a well-placed motif match, within 1000 bases of a transcription start site; from most of the collection's experiments

Genes with a site, most supported first, continued:
CCT2, MIR3913-1, MIR3913-2, ZFC3H1, ENSG00000198923, AC011611.2, OSBPL8, ENSG00000257526, CSRP2, AC124784.1, NAV3, PPP1R12A, PPP1R12A-AS1, TMTC2, RLIG1, TMTC3, CEP290, LINC01619, BTG1, ENSG00000258271, VEZT, METAP2, ENSG00000287454, CDK17, IGF1,
NT5DC3, ENSG00000257327, TXNRD1-AS1, EID3, KRT18P20, APPL2, AC078874.1, C12orf75-AS1, TCP11L2, RPL30P12, MTERF2, PRDM4, ENSG00000257221, AC007637.1, ENSG00000289311, TCTN1, PHETA1, LINC02356, SH2B3, OAS3, OAS2, TPCN1, LINC01234, AC009731.1, AC079384.2,
RNFT2, PEBP1, RNU4-2, COX6A1, ENSG00000111780, RNF10, LOC128071547, POP5, ACADS, AC069234.1, C12orf43, P2RX4, ENSG00000256742, RHOF, TIALD, CFAP251, CLIP1, DENR, CCDC62, ENSG00000280138, CDK2AP1, TMED2, ENSG00000247373, ATP6V0A2, DNAH10,
CCDC92, ZNF664, ENSG00000274874, ENSG00000279334, SCARB1, UBC, AC117500.3, DDX51, ANKLE2, GOLGA3, ENSG00000278949, ZNF268, ENSG00000236834, ANKRD26P3, ZMYM2, GJA3, CRYL1, IL17D, AL161772.1, LATS2, SKA3, MRPL57, ENSG00000273628, RNF6, AL138966.2,
WASF3, ENSG00000235115, ENSG00000279393, HSPH1, LOC105370152, FRY, AL138820.1, KL, STARD13, ENSG00000234535, NBEA, CCNA1, ENSG00000215483, ENSG00000230710, KBTBD6, KBTBD6-DT, KBTBD7, MTRF1, RGCC, AKAP11, TNFSF11, AL161714.1, AL512506.1, TSC22D1, ENSG00000225727,
GTF2F2, SLC25A30, LINC01198, AL138686.1, LRCH1, SUCLA2-AS1, NUDT15, MED4, CAB39L, ENSG00000176882, DHRS12, ENSG00000231856, THSD1, VPS36, ENSG00000290856, MIR759, ENSG00000237092, ENSG00000225249, MIR548X2, BORA, MZT1, KLF12, TBC1D4, LOC124903185, ENSG00000225579,
LOC780529, SLITRK5, MIR4500HG, AL445647.1, ENSG00000215418, CLDN10, UGGT2, IPO5, FARP1, RN7SKP9, ENSG00000218502, ENSG00000285448, PCCA, ENSG00000274605, ABHD13, TNFSF13B, ENSG00000229792, AL163541.1, IRS2, AL162497.1, ENSG00000289010, RAB20, NAXD, NAXD-AS1, AL353704.1,
GAS6, GAS6-DT, ENSG00000259130, RNASE3, ENSG00000136315, AL355922.4, RNASE2, LOC100129923, HNRNPC, RPGRIP1, METTL3, TRAV5, TRAV8-3, DAD1, MRPL52, LRP10, ENSG00000279656, C14orf119, PPP1R3E, ENSG00000258887, DHRS4, DHRS4-AS1, CARMIL3, MDP1, ENSG00000260669,
TINF2, ENSG00000289979, RABGGTA, AL096870.6, AL096870.8, KHNYN, CBLN3, RPL23AP8, CFL2, NFKBIA, RALGAPA1, BRMS1L, AL162311.3, PAX9, FOXA1, TTC6, KLHDC2, NEMF, RN7SL3, VCPKMT, NID2, BMP4, LOC124903317, GMFB, DLGAP5,
PELI2, AL138995.1, ARMH4, ARID4A, PSMA3-AS1, GPR135, DHRS7, TRMT5, SLC38A6, PRKCH, LINC03033, LINC01303, ENSG00000258645, WDR89, LOC105370532, LOC124903437, SGPP1, ESR2, CHURC1-FNTB, CHURC1, MIR4706, AL355076.2, PALS1, PIGH, ZFYVE26,
RAD51B, LOC107984709, ACTN1-DT, ENSG00000289180, SRSF5, COX16, ENSG00000258689, MAP3K9, MAP3K9-DT, AC004828.1, DPF3, ENSG00000258813, AC005280.2, ENSG00000285006, ACOT2, YLPM1, NEK9, AL049780.2, AF111167.1, ENSG00000289340, ENSG00000258740, JDP2, ENSG00000259319, RNA5SP387, ENSG00000280494,
AC016526.2, ANGEL1, AC007686.3, TMEM63C, ENSG00000205579, SEL1L, AL049775.2, AL049775.3, HISLA, PTPN21, TTC8, TDP1, LINC02321, RPS6KA5, CCDC88C, ENSG00000258446, CCDC88C-DT, COX8C, DICER1, DICER1-AS1, CLMN, LINC02292, SYNE3, SYNE3-AS1, AL158800.1,
ENSG00000235785, BCL11B, YY1, LINC02285, LOC124903386, ENSG00000289049, MOK, CINP, TECPR2, TNFAIP2, ENSG00000289917, ENSG00000259717, PPP1R13B, PPP1R13B-DT, AL583722.2, ZBTB42, PLD4, CLBA1, BTBD6, TEX22, MTA1, MTA1-DT, CRIP1, ENSG00000257341, IGHV4-59,
ENSG00000290399, LOC283683, ENSG00000277755, TUBGCP5, UBE3A, ENSG00000248334, GOLGA8M, OTUD7A, GOLGA8B, DPH6, DPH6-DT, CDIN1, MEIS2, ENSG00000288808, SPRED1, ENSG00000175779, THBS1, GPR176, GPR176-DT, ENSG00000279409, PLCB2, CCDC32, KNL1, RMDN3, ENSG00000251161,
OIP5-AS1, MAPKBP1, JMJD7-PLA2G4B, JMJD7, AC020659.2, HAUS2, LRRC57, ENSG00000285942, CCNDBP1, AC068724.1, LOC124903478, WDR76, FRMD5, EIF3J, EIF3J-DT, PATL2, SORD2P, AC051619.7, GATM, AC025580.3, SQOR, ENSG00000259235, GABPB1, ENSG00000244879, DMXL2,
LEO1, MAPK6-DT, AC023906.3, ENSG00000259709, MYO5A, ARPP19, ENSG00000287500, DNAAF4, DNAAF4-CCPG1, TCF12, AC018904.2, MINDY2, MINDY2-DT, AC092079.2, ENSG00000240163, ENSG00000273721, VPS13C, ENSG00000259251, ENSG00000259557, ENSG00000259498, AC087612.1, HERC1, AC100830.2, AC100830.3, OAZ2,
AC013553.3, RNU5B-1, ENSG00000289992, SMASR, ENSG00000259347, ITGA11, ANP32A, GLCE, ENSG00000245750, SALRNA3, THSD4, CT62, PARP6, CELF6, NEO1, CD276, STOML1, PML, STRA6, CCDC33, CCDC33-AS1, ENSG00000277718, ULK3, NEIL1, ENSG00000275645,
AC105137.2, SNX33, TMEM266-AS1, RN7SL278P, LOC105370906, CHRNA5, FAH, MESD, LOC128071545, AP3B2, WHAMM, ENSG00000176700, ENSG00000291159, ZNF592, KLHL25, SEMA4B, CRTC3, BLM, CRTC3-AS1, RN7SL363P, FES, HDDC3, SLCO3A1, ENSG00000272888, RGMA,
ENSG00000258754, ENSG00000280304, ENSG00000287321, FAM169BP, PGPEP1L, SYNM, TTC23, LRRC28, LYSMD4, LINS1, ASB7, AC015712.1, GCAWKR, AC019254.2, SELENOS, LOC124903567, TARS3, MPG, FAM234A, ENSG00000230428, ANTKMT, HAGHL, CCDC78, RPUSD1, CHTF18,
AC009041.1, CACNA1H, TMEM204, CRAMP1, MAPK8IP3, NUBP2, SPSB3, MEIOB, NTHL1, TSC2, MLST8, ECI1, ABCA3, ABCA17P, TEDC2-AS1, TBC1D24, MIR3178, PKMYT1, TNFRSF12A, CLDN6, LOC124900372, RNU1-125P, ZNF213, ZNF213-AS1, MEFV,
IFT38, ADCY9, GLIS2, GLIS2-AS1, PAM16, VASN, CORO7-PAM16, CORO7, NUDT16L1, ENSG00000140650, CARHSP1, CARHSP1-DT, USP7-AS1, NUBP1, ENSG00000289073, ENSG00000262703, ENSG00000241641, CPPED1, MIR193BHG, MIR365A, PARN, RRN3, ENSG00000260735, MPV17L, ENSG00000261130,
BMERB1, ENSG00000260352, SYT17, KNOP1, IQCK, GPRC5B, LOC107984888, METTL9, RRN3P1, EEF2K, USP31, PALB2, DCTN5, PRKCB, CACNG3, RBBP6, TNRC6A, SGF29, AC020765.2, ATXN2L, AC145285.3, ENSG00000198106, ENSG00000289029, CDIPT, CDIPTOSP,
AC120114.2, KCTD13, ENSG00000247735, TMEM219, PPP4C, YPEL3, YPEL3-DT, CORO1A, CD2BP2, ENSG00000260219, RNF40, CFAP119, MIR762HG, MIR4519, CTF1, SETD1A, AC135048.3, AC135050.4, BCKDK, ZNF843, ZNF267, ORC6, GPT2, LONP2, AC007610.2,
TENT4B, NKD1, ENSG00000205414, ENSG00000260249, CYLD, CYLD-AS1, MIR3181, AC027688.2, AC109462.1, BBS2, MT1A, MT1F, MT1G, CPNE2, ENSG00000260148, ENSG00000279803, CIAPIN1, COQ9, POLR2C, CCDC102A, KIFC3, LOC388282, AC018557.3, CES3, CBFB,
PHAF1, B3GNT9, TRADD, FBXL8, ATP6V0D1, ATP6V0D1-DT, ACD, PARD6A, ENKD1, C16orf86, TSNAXIP1, RANBP10, PSKH1, SLC12A4, DPEP2, RNU6-1262P, SNTB2, VPS4A, PDF, NIP7, COG8, ENSG00000291265, AC012184.1, FCSK, COG4,
SF3B3, MTSS2, VAC14, ENSG00000279122, CMTR2, LOC102723786, ZNF23, ENSG00000247324, ZNF19, CHST4, PHLPP2, ATXN1L, DHODH, DHX38, TXNL4B, LINC01572, ZFHX3-AS1, AC116667.2, ENSG00000279420, AC009053.2, PDPR2P, FA2H, ZNRF1, LDHD, GABARAPL2,
AC092376.3, MAF, ATMIN, ENSG00000260213, GCSH, ENSG00000260643, ENSG00000284512, CMIP, ENSG00000197943, RN7SKP190, MLYCD, AC040169.3, MBTPS1, ENSG00000260018, MEAK7, ENSG00000261471, COTL1, USP10, LINC02139, ENSG00000279907, ENSG00000268804, ENSG00000269667, ZCCHC14, ZCCHC14-DT, MIR5189,
PIEZO1, ENSG00000256982, ZNF276, CENPBD1P, AFG3L1P, PRDM7, RPH3AL-AS1, AC015853.1, VPS53, GEMIN4, DBIL5P, LOC101927727, AC144836.1, WDR81, MIR22HG, RPA1, SMYD4, OVCA2, AC090617.10, MIR212, MIR132, HIC1, ENSG00000262810, SMG6, SGSM2,
TSR1, ENSG00000289388, OR1E2, P2RX5, P2RX5-TAX1BP3, P2RX1, ZZEF1, CYB5D2, AC087292.1, SPNS2, MYBBP1A, PELP1, PELP1-DT, ARRB2, CHRNE, RNF167, SLC25A11, SPAG7, AC004771.4, ZNF232, ZNF232-AS1, PIMREG, ENSG00000215067, RNASEK, SLC16A13,
YBX2, GPS2, NEURL4, DNAH2, CYB5D1, AURKB, CTC1, CCDC42, AC002091.1, ZNF18, ENSG00000289910, PMP22, LOC124903931, ENSG00000279660, TTC19, ZSWIM7, AC093484.2, ENSG00000239203, SNORD49A, LINC02090, MPRIP, AC104024.4, ENSG00000278864, FLCN, ENSG00000264187,
ENSG00000290056, MIEF2, PRPSAP2, AKAP10, KRT17P6, NATD1, AC233702.7, LINC02693, WSB1, MIR4522, TMEM97, TLCD1, AC010761.6, TRAF4, AC024267.3, ENSG00000264031, ENSG00000263370, RNU6-990P, CPD, AC011840.2, CRLF3, RPS17P3, AC138207.4, NF1, RAB11FIP4,
ENSG00000277511, RHBDL3, AC079336.1, CCL5, ENSG00000275613, ACACA, SYNRG, AC243585.2, MRPL45, EPOP, PIP4K2B, PLXDC1, ENSG00000266101, FBXL20, AC005288.1, ERBB2, PGAP3, WIPF2, TOP2A, ENSG00000279775, KRT35, KRT15, P3H4, DNAJC7, ENSG00000280295,
AC099811.5, RAMP2, RAMP2-AS1, PSME3, IFI35, NBR2, ENSG00000288909, WHSC1L2P, FAM215A, G6PC3, TMUB2, ASB16-AS1, SLC25A39, LOC124904009, ITGA2B, FZD2, MEIOC, CCDC43, ENSG00000279879, EFTUD2, DNAAF19, ENSG00000233483, ENSG00000267278, ARHGAP27, ENSG00000261575,
ENSG00000291018, AC068234.3, ENSG00000263293, ENSG00000228782, ENSG00000291120, OSBPL7, LRRC46, ENSG00000289599, TTLL6, UBE2Z, ENSG00000248278, IGF2BP1, AC091133.3, PHOSPHO1, FLJ40194, SPOP, ENSG00000249176, DLX4, AC005920.1, AC005920.3, NME2, SCPEP1, RNF126P1, CCDC182, CUEDC1,
AC015813.4, ENSG00000279069, MPO, MIR142HG, RNF43, ENSG00000285897, PRR11, ENSG00000278863, LOC100996660, AC025048.7, METTL2A, TLK2, CYB561, TACO1, ENSG00000125695, ICAM2, PECAM1, ENSG00000265982, ENSG00000291117, AC005544.1, ENSG00000237854, LOC124904048, ENSG00000291214, AC005332.5, AMZ2,
AC005332.4, ENSG00000290793, AC005332.1, PRO1804, MAP2K6, COG1, CPSF4L, AC125421.2, TTYH2, MGC16275, DNAI2, CD300LD, RAB37, AC022211.3, NUP85, MRPS7, GGA3, MIR3678, MIR6785, RECQL5, SAP30BP, WBP2, ACOX1, TEN1, TEN1-CDK3,
PRPSAP1, LOC105274304, RNU6-97P, MGAT5B, SNHG20, SCARNA16, MIR6516, AC111182.1, LOC400622, TMC6, ENSG00000267737, CYTH1, TIMP2, C1QTNF1, AC100791.2, AC116025.2, EIF4A3, RNF213, ENDOV, RNF213-AS1, RPTOR, ENSG00000289764, CHMP6, AC127496.5, CEP131,
ENSG00000185168, AC110285.5, MIR4740, AC110285.4, ENSG00000278200, ENSG00000289140, FAAP100, ARHGDIA, PCYT2, AC145207.7, LRRC45, METRNL, YES1, AP000894.4, CBX3P2, ENSG00000289061, LPIN2, DLGAP1-AS3, LINC00667, ENSG00000264575, AP001496.2, AP001496.1, ENSG00000265316, L3MBTL4, RAB12,
PIEZO2, IMPA2, AP005264.4, TUBB6, PRELID3A, AP005482.2, AP005131.2, ANKRD20A5P, CYP4F35P, ROCK1, CABLES1, RIOK3, RMC1, ANKRD29, CABYR, HRH4, KCTD1, AC090506.1, DSG2, AC021549.1, RNF125, ENSG00000263917, DTNA, ZNF397, AC011815.2,
ZNF24, RMP24, ENSG00000278986, ELP2, SLC39A6, ENSG00000288917, PIK3C3, SIGLEC15, ARK2C, PIAS2, HDHD2, IER3IP1, ENSG00000267228, CTIF, ENSG00000267764, CFAP53, SKA1, ELAC1, ENSG00000267699, SMAD4, ENSG00000289868, MEX3C, RPL21P126, ONECUT2, NEDD4L,
SEC11C, AC022726.2, HMSD, TMX3, AC090337.2, CD226, ENSG00000278971, CYB5A, TSHZ1, AC090338.1, LOC100421527, PARD6G-AS1, ENSG00000282508, FSTL3, AZU1, PRTN3, CFD, KISS1R, ABCA7, SBNO2, CIRBP-AS1, PWWP3A, PLK5, AC027307.1, MBD3,
REXO1, ADAT3, SCAMP4, AP3D1, PEAK3, TIMM13, SGTA, ZNF554, TLE2, GNA11, S1PR4, ENSG00000289471, APBA3, MRPL54, DAPK3, ZBTB7A, MAP2K2, SIRT6, ANKRD24, TMIGD2, TIPE1, FEM1A, AC005523.1, SAFB2, SAFB,
RPL36, RANBP3, RANBP3-DT, MLLT1, ALKBH7, ENSG00000214347, SLC25A23, PEX11G, MCOLN1, PNPLA6, STXBP2, AC008763.1, MCEMP1, CD320, KANK3, ANGPTL4, HNRNPM, ENSG00000279827, ZNF558, MBD3L1, AC008734.2, ZNF266, ENSG00000287275, ENSG00000196605, FBXL12,
UBL5, PPAN, PPAN-P2RY11, ENSG00000167807, FDX2, ATG4D, SLC44A2, DNM2, MIR638, CARM1, KANK2, RAB3D, SWSAP1, AC024575.1, EPOR, ZNF653, ENSG00000267477, ZNF441, ZNF491, AC008543.5, ZNF439, ENSG00000257355, ZNF878, ENSG00000214189, ENSG00000290812,
ZNF20, ZNF136, ZNF443, ENSG00000268870, DNASE2, AC020934.2, NFIX, IER2, ENSG00000141858, PRKACA, ENSG00000266913, ADGRE3, ZNF333, RASAL3, HSH2D, KLF2-DT, ENSG00000290070, TMEM38A, F2RL3, MYO9B, HAUS8, USE1, PGLS, PGLS-DT, ARRDC2,
ENSG00000273654, IL12RB1, IFI30, IQCN, LSM4, REX1BD, HOMER3, ENSG00000269019, SLC25A42, ENSG00000213999, ENSG00000064489, RFXANK, BORCS8, ENSG00000280282, SUGP1, MAU2, ENSG00000259242, GMIP, ZNF14, ZNF506, ENSG00000267581, ZNF430, ZNF708, ZNF738, ZNF429,
ZNF100, ZNF43, ENSG00000269107, ENSG00000283201, AC092329.4, ZNF254, AC092279.1, ERVE-5, DPY19L3, DPY19L3-DT, ANKRD27, AC008738.1, ZNF181, AC020910.5, ZNF599, FXYD5, FFAR1, TMEM147, TMEM147-AS1, RBM42, KMT2B, LIN37, APLP1, TBCB, POLR2I,
ZNF146, ZNF565, AC092295.1, ZNF260, ZNF529, ZNF529-AS1, ZNF382, ZNF567, ENSG00000225975, ZNF345, ENSG00000291239, ZNF829, ZNF568, ZNF383, ZFP30, ZNF781, AC005625.1, GGN, SPRED3, RYR1, RINL, ENSG00000269547, FBXO17, AC011455.6, FBXO27,
LRFN1, ENSG00000288919, ZFP36, MIR6719, ZNF780A, AC005614.1, ENSG00000269749, SPTBN4, SHKBP1, COQ8B, EGLN2, CYP2S1, EXOSC5, BCKDHA, CEACAM21, CD79A, POU2F2, ENSG00000254887, GSK3A, ENSG00000279539, ZNF283, ZNF227, PVR, APOC2, RELB,
PPP1R37, ENSG00000267348, NKPD1, TRAPPC6A, BLOC1S3, FOSB, EML2, SYMPK, MYPOP, IGFL3, LOC93429, IGFL2-AS1, PNMA8C, PNMA8A, PRKD2, AC008622.2, BICRA, BICRA-AS2, LMTK3, SULT2B1, FUT1, NUCB1, SNRNP70, RPL13A, MIR150,
SCAF1, AP2A1, FUZ, PNKP, NR1H2, SPIB, ENSG00000289950, C19orf48P, ENSG00000267990, AC063977.6, SIGLECL1, NKG7, ENSG00000254760, ENSG00000268267, RPL9P33, ZNF577, ZNF649-AS1, ZNF649, ZNF613, ZNF350, ZNF616, ZNF610, ZNF160, ZNF665, ENSG00000291131,
ZNF761, TPM3P9, RPS9, LILRA5, LILRA4, LENG8, LENG8-AS1, CDC42EP5, KIR3DX1, LILRA2, ENSG00000186152, FCAR, ZNF524, ZNF581, ZNF580, ZSCAN5A, ZSCAN5A-AS1, ENSG00000267145, ZNF583, ZNF264, ZNF547, TRAPPC2B, ENSG00000268133, ZNF548, ENSG00000269533,
ZNF211, ZNF606, ZNF606-AS1, LOC124904784, ZSCAN22, LOC105372480, A1BG-AS1, ENSG00000268230, ZNF497, ENSG00000269054, ENSG00000252211, SLC27A5, AC012313.9, TMEM18, TMEM18-DT, AC007463.1, ENSG00000236790, TAF1B, CYS1, PDIA6, ROCK2, AC068286.1, RAD51AP2, RDH14, LINC01376,
MIR4757, LAPTM4A, ENSG00000223734, SDC1, RHOB, ENSG00000290108, AC012065.1, HS1BP3, LDAH, LOC100507562, ENSG00000235497, MFSD2B, CENPO, PTRHD1, EFR3B, DNMT3A, ENSG00000224220, DTNB, HADHA, HADHB, ENSG00000286707, ABHD1, IFT172, CCDC121, GPN1,
SUPT7L, SLC4A1AP, BABAM2, RBKS, LBH, EHD3, SLC30A6, SLC30A6-DT, STRN, LINC03063, CDC42EP3, PIRAT1, RNU6-951P, SRSF7, LINC01794, COX7A2L, LINC01126, PLEKHH2, PPM1B, ENSG00000273106, ENSG00000285542, ENSG00000276229, ENSG00000277809, PRKCE, EPAS1,
RHOQ, ATP6V1E2, SOCS5, ENSG00000222005, MSH2, FBXO11, LOC100506235, ENSG00000224344, ENSG00000289627, CFAP36, FANCL, AC007250.1, REL, REL-DT, FAM161A, ENSG00000289247, VPS54, ENSG00000288932, ENSG00000226756, SERTAD2, LINC02576, ENSG00000273763, MEIS1, C1D, PLEK,
ENSG00000203395, SNRNP27, TGFA, ADD2, MCEE, MPHOSPH10, STAMBP, RTKN, MRPL53, TTC31, CCDC142, PCGF1, TLX2, DQX1, LOXL3, LOC102724497, HK2, POLE4, TACR1, EVA1A-AS, ENSG00000290085, SH2D6, AC062037.3, GGCX, RNF181,
ENSG00000288858, RNU1-38P, ST3GAL5, RNU2-63P, LOC105374852, ANKRD36BP2, IGKC, ENSG00000288960, FAHD2A, ENSG00000291176, KANSL3, CNNM4, COX5B, TMEM131, INPP4A, MGAT4A, AC092667.1, MAP4K4, ENSG00000281162, ENSG00000289167, IL1R1, ENSG00000205716, IL18R1, SLC9A2, SLC67A2,
TMEM182, TGFBRAP1, TSLIG2, ENSG00000272994, ENSG00000235522, UXS1, AC108868.1, GCC2, GCC2-AS1, LIMS1-AS1, CCDC138, SH3RF3, ENSG00000259863, ENSG00000278962, ENSG00000234997, SLC35F5, DPP10, DPP10-AS1, DDX18, INSIG2, TMEM37, PTPN4, ERCC3, AC068282.1, MAP3K2,
MAP3K2-DT, AC010976.1, SFT2D3, FAM168B, LINC03124, CDRT15P3, HNMT, SPOPL, ENSG00000228043, QTMAN, ENSG00000273537, ENSG00000277444, LINC01931, TNFAIP6, ARL6IP6, PRPF40A, ACVR1C, UPP2, WDSUB1, CD302, AC009961.4, LY75, LY75-CD302, TBR1, AC008063.2,
SCN9A, B3GALT1, AC073050.1, DHRS9, ENSG00000231550, METTL5, ERICH2, ENSG00000234350, DCAF17, METTL8, METAP1D, DLX1, LOC105373742, RAPGEF4, RAPGEF4-AS1, ENSG00000289296, AC016737.2, LINC01960, OLA1, GPR155, ENSG00000226853, CHN1, LNPK, OSBPL6, FKBP7,
AC010680.2, CWC22, ENSG00000234663, ZNF804A, LOC105373780, CALCRL, TFPI, ASNSD1, ASDURF, ENSG00000286165, AKAP19, INPP1, MFSD6, CAVIN2, ENSG00000233766, DNAH7, CCDC150, ENSG00000282836, MARS2, PLCL1, SATB2, SEPHS1P6, TYW5, MAIP1, IMPDH1P10,
CFLAR-AS1, CASP10, FZD7, FAM117B, NBEAL1, CD28, CTLA4, ICOS, NRP2, ENSG00000227946, NDUFS1, EEF1B2, AC008269.1, MIR7845, METTL21A, SAILR, CCNYL1, RPL9P14, IDH1, IDH1-AS1, RPE, KANSL1L, AC006994.2, XRCC5, AC098820.3,
LOC124907978, ENSG00000287498, ENSG00000233143, TNS1, CXCR1, CTDSP1, BCS1L, ZNF142, PTPRN, DNPEP, DNPEP-AS1, GMPPA, AC053503.5, INHA, OBSL1, STK11IP, CT75, RNF228, RHBDD1, ENSG00000290086, ENSG00000290097, SP140, SP100, CAB39, ITM2C,
AC012507.3, PSMD1, HTR2B, ARMC9, NPPC, ENSG00000204121, RNU6-107P, AGAP1, ACKR3, LRRFIP1, RAMP1, COPS9, GPC1, AGXT, BOK, LOC105373974, ENSG00000235351, ENSG00000289556, LINC03100, ENSG00000291147, DEFB132, AL034548.1, ZCCHC3, RBCK1, TBC1D20,
SCRT2, ENSG00000270299, SIRPB2, ENSG00000234282, ENSG00000289955, ENSG00000256566, MRPS26, LOC124904983, SIGLEC1, ADISSP, AL356414.1, SMOX, CDS2, TRMT6, MCM8, ENSG00000286235, CRLS1, MCM8-AS1, FERMT1, ENSG00000182621, SNAP25, SNAP25-AS1, MKKS, SLX4IP, AL050403.2,
AL109837.3, BTBD3, SEL1L2, MACROD2, AL121892.1, OVOL2, AL160411.1, KAT14, PET117, ZNF133, DZANK1, POLR3F, RIN2, AL121761.1, CFAP61, CRNKL1, RN7SL690P, AL121759.2, NKX2-4, LOC105372558, CD93, LINC01431, NAPB, CST3, LOC124904965,
ENSG00000286117, CST7, RNU6-1257P, LOC284798, AL121772.3, ENSG00000226465, AL121904.1, FRG1CP, ENSG00000291100, TPX2, ENSG00000289492, HCK, KIF3B, ENSG00000287850, LOC101929698, AL133343.1, COMMD7, ENSG00000285382, DNMT3B, CBFA2T2, ACTL10, PXMP4, EIF2S2, ITCH, ENSG00000289720,
DYNLRB1, PIGU, UQCC1, MIR1289-1, TGIF2-RAB5IF, SNORA71E, PPP1R16B, PLCG1, PLCG1-AS1, LPIN3, IFT52, Z98752.4, MYBL2, OSER1, OSER1-DT, PABPC1L, STK4-DT, ENSG00000283142, LOC101929863, SYS1, SYS1-DBNDD2, OCSTAMP, NCOA3, AL357558.1, ARFGEF2,
STAU1, KRT18P4, ENSG00000231265, RIPOR3-AS1, BCAS4, ZFP64, ENSG00000236352, MIMS2, RBM38, STX16-NPEPL1, MIR298, ATP5F1E, ENSG00000289837, SYCP2, ENSG00000176659, ENSG00000228340, CDH4-AS2, ADRM1, LAMA5, RPS21, RPS21-DT, LINC00659, OGFR, OGFR-AS1, ENSG00000236527,
MIR124-3, RTEL1, ARFRP1, ZGPAT, ENSG00000273154, SAMD10, AL355803.1, ENSG00000289905, SAMSN1, LOC105372738, USP25, LINC01549, ENSG00000223488, AP000477.2, MIR155HG, MIR155, APP, APP-DT, AP001596.1, ADAMTS5, SCAF4, ENSG00000237138, OLIG2, DNAJC28, ENSG00000249209,
RUNX1-AS1, CBR1, ENSG00000289001, DOP1B, MORC3, AP000692.2, SIM2, HLCS-AS1, ERG, MX2, MX1, ENSG00000228318, ENSG00000227702, C2CD2, UMODL1-AS1, ABCG1, UBASH3A, RSPH1, RSPH1-DT, RRP1, CFAP410, AP001062.2, LRRC3, LRRC3-DT, KRTAP12-4,
UBE2G2, ENSG00000236519, ITGB2, LOC101928796, LSS, MCM3AP-AS1, MCM3AP, YBEY, AP000547.3, TPTEP1, SLC25A18, MIR3198-1, BID, UFD1, CDC45, RPL8P5, PRODHLP, KLHL22, MED15, TMEM191A, SNAP29, PI4KA, LRRC74B, ENSG00000206145, ENSG00000290799,
SDF2L1, LOC107985532, ENSG00000289564, MAPK1, ENSG00000254240, ENSG00000231392, ZNF70, SNRPD3, GGT1, SGSM1, GRK3, GRK3-AS1, ASPHD2, ENSG00000289489, PITPNB, TTC28-AS1, ENSG00000277460, MIR3199-2, GAS2L1, MTMR3, HORMAD2, SF3A1, CCDC157, AC004542.1, AC004542.2,
PATZ1, EIF4ENIF1, AL096701.4, HMGXB4, ENSG00000288777, APOL1, FOXRED2, IFT27, NCF4, MPST, TST, ENSG00000287236, KCTD17, ENSG00000235237, MFNG, LGALS2, TRIOBP, ANKRD54, MAFF, CSNK1E, APOBEC3B, APOBEC3D, ENSG00000225720, LOC101927202, CBX7,
ENSG00000261202, ENSG00000272834, EP300-AS1, TEF, TOB2, ENSG00000289841, POLR3H, PMM1, AL021878.2, LINC01315, LOC101927344, PACSIN2, SCUBE1-AS1, PARVB, LINC00229, PRR5-ARHGAP8, NUP50, NUP50-DT, CDPF1, ENSG00000289858, TTC38, GRAMD4, LOC105377205, PIM3, MIR6821,
MAPK12, MAPK11, MTMR14, FANCD2, ENSG00000291078, VHL, LINC00852, GHRLOS, GHRL, LOC102723663, VGLL4, PPARG, TSEN2, NUP210, LINC00620, LINC01267, MRPS25, CAPN7, COL6A4P1, AC090953.2, AC090948.1, RFTN1, AC091493.1, RAB5A, EFHB,
KAT2B, ZNF385D-AS1, RARB, NEK10, AC099535.2, SLC4A7, ENSG00000271943, RBMS3, RBMS3-AS3, GADL1, GPD1L, RPL31P18, CCR4, GLB1, TMPPE, PDCD6IP, PDCD6IP-DT, LINC01811, TRANK1, DLEC1, ACAA1, EXOG, SCN5A, CSRNP1, AC092053.2,
AC092053.6, RPSA, ZNF619, ZNF621, ENSG00000289169, MRPS31P1, TCAIM, AC104187.1, ZNF445, LIMD1, FYCO1, ENSG00000288717, CCR2, CCR5, CCRL2, CCR5AS, ENSG00000280173, PTPN23, PTPN23-DT, ENSG00000235695, ZNF589, CCDC51, TMA7, UCN2, ENSG00000228350,
QARS1, BSN-DT, GMPPB, MON1A, RBM5, ENSG00000207922, TUSC2, TMEM115, LOC101928965, IQCF2, AC097637.3, PPM1M, WDR82, GNL3, PBRM1, ITIH1, ITIH4, AC097015.1, TASOR, ARHGEF3, IL17RD, FLNB, ABHD6, ACOX2, CFAP20DC,
ENSG00000243295, PTPRG, PRICKLE2-AS3, ADAMTS9-AS2, MAGI1, ARL6IP5, PROK2, LOC105377156, CCDC137P1, PPP4R2, ARL13B, PROS1, NSUN3, DHFR2, ARL6, DCBLD2, AC091212.1, FILIP1L, TMEM45A, PCNP, RNU6-1256P, NXPE3, NFKBIZ, CBLB, ENSG00000288848,
IFT57, DIMT1P1, ENSG00000242242, NECTIN3, PLCXD2, SLC9C1, CD200, CD200R1L, SIDT1, ATP6V1A, NAA50, AC108693.2, ZBTB20, AC026341.1, ENSG00000288896, IGSF11, B4GALT4, TMEM39A, POGLUT1, COX17, GSK3B, STXBP5L, AC072026.2, PARP9, DTX3L,
PARP15, PARP14, SLC49A4, UMPS, ENSG00000288713, ENSG00000229048, ZNF148, ENSG00000289324, ABTB1, GATA2, ENSG00000244300, AC112484.3, ENSG00000290242, PLXND1, ASTE1, NEK11, CPNE4, UBA5, ACAD11, NPHP3, NPHP3-AS1, NPHP3-ACAD11, ENSG00000214301, ENSG00000243832, STAG1,
STAG1-DT, DZIP1L, ARMC8, ESYT3, COPB2, COPB2-DT, SPSB4, ZBTB38, KRT18P35, RASA2, XRN1, TRPC1, AC072028.1, AC018450.1, SLC9A9, PLOD2, HPS3, ENSG00000240216, TM4SF4, ENSG00000289005, LOC124909446, MED12L, ENSG00000289315, PLCH1, AC104472.1,
GMPS, KCNAB1, AC084036.1, RARRES1, LOC100287290, MFSD1, AC080013.5, IL12A, C3orf80, IL12A-AS1, KPNA4, KRT8P12, NMD3, ZBBX, WDR49, MYNN, LRRC34, GPR160, PRKCI, AC073288.1, LOC102724479, ENSG00000224611, AC104640.1, PIK3CA, PIK3CA-DT,
MFN1, NDUFB5, MRPL47, ENSG00000288698, USP13, PEX5L, GAPDHP36, PLA2G10P1, ENSG00000240063, DCUN1D1, MCCC1, LAMP3, MCF2L2, DVL3, VWA5B2, PSMD2, THPO, EPHB3, VPS8, RFC4, TP63, CCDC50, LINC02026, HES1, ENSG00000289385,
TMEM44, ENSG00000229334, XXYLT1-AS1, PPP1R2, ENSG00000289747, PCYT1A, DYNLT2B, TM4SF19-AS1, ENSG00000272741, NAA50P2, NCBP2, NCBP2AS2, PIGZ, AC024560.1, AC024560.5, LRCH3, NEUID, SLC49A3, FGFRL1, CTBP1-DT, MAEA, AC147067.1, FAM53A, LETM1, NELFA,
ZFYVE28, CFAP99, SH3BP2, MSANTD1, LINC02171, FAM86EP, ENSG00000253917, LINC02481, MRFAP1L1, BLOC1S4, GRPEL1, ENSG00000245468, SLC2A9-AS1, WDR1, ENSG00000289865, LINC01097, FBXL5, QDPR, LAP3, PACRGL, PPARGC1A, ENSG00000289201, SMIM20, RBPJ, STIM2-AS1,
ENSG00000288940, RELL1, PDS5A, N4BP2, ENSG00000205794, LINC02265, ENSG00000250863, LINC02475, COMMD8, LOC107986277, NFXL1, TXK, FRYL, DCUN1D4, SNORA26, DANCR, LOC107986281, MIR4449, AC104066.4, KIT, ENSG00000272969, CEP135, ARL9, ENSG00000286664, SULT1B1,
DCK, SLC4A4, COX18, ANKRD17, ANKRD17-DT, CDKL2, USO1, SCARB2, FAM47E, AC034139.1, CCDC158, MRPL1, FRAS1, KPNA2P1, PRDM8, ENSG00000284516, SCD5, PLAC8, HPSE, WDFY3, WDFY3-AS2, PTPN13, AFF1, ABCG2, RNU6-112P,
HERC6, HERC5, TIGD2, MMRN1, UNC5C, ENSG00000271474, STPG2, RAP1GDS1, ENSG00000214559, ENSG00000289532, TSPAN5, ENSG00000260641, ENSG00000224207, SLC9B2, PAPSS1, SGMS2, LEF1-AS1, CASP6, ENSG00000288913, TIFA, AC106864.1, SNHG8, SNORA24, ENSG00000230671, SEC24D,
PDE5A, PRDM5, CCNA2, TRPC3-AS1, FGF2, ENSG00000250322, LOC101927259, LINC02377, AC131956.2, NOCT, MGST2, RN7SKP253, ELMOD2, TBC1D9-AS1, IL15, USP38, USP38-DT, GAB1, PRMT9, LINC02273, TMEM154, ENSG00000287642, MND1, TMEM131L, MAP9,
RXFP1, RAPGEF2, FSTL5, MARCHF1, TMEM192, KLHL2, DDX60, PALLD, NEK1, HPF1, ENSG00000198948, HPGD, ENSG00000251584, MARK2P4, SPATA4, DCTD, WWC2, WWC2-AS2, LINC02363, ENSG00000249096, IRF2, ENSG00000271538, ENSG00000286256, ENSG00000289139, SLC25A4,
LRP2BP, ANKRD37, ENSG00000251619, LRRC14B, AHRR, SLC9A3-OT1, ENSG00000225138, LPCAT1, TENT4A, MTRR, MARCHF6, MARCHF6-DT, OTULINL, OTULIN, OTULIN-DT, ENSG00000286970, ZNF622, ENSG00000289112, MYO10, BASP1, BASP1-AS1, GUSBP1, SUB1, ENSG00000250767, DAB2,
ENSG00000289699, AC114977.2, OXCT1, ENSG00000248668, TUBAP14, HMGCS1, MRPS30, MRPS30-DT, AC112187.3, ARL15, ENSG00000288957, MIR449C, CCNO, CCNO-DT, SLC38A9, IL6ST, IL6ST-DT, RNA5SP184, SETD9, GAPT, RAB3C, ELOVL7, LRRC70, ADAMTS6, TRIM23,
TRAPPC13, SHLD3, TILRLS, AC010280.1, AC093523.1, SLC30A5, KGD4, ENSG00000244717, LOC101928924, OCLN, RNU6-724P, PTCD2, ENSG00000249149, FOXD1, BTF3, ENSG00000272525, ENSG00000288883, ANKRD31, AGGF1, ENSG00000285000, ZBED3, ZBED3-AS1, PDE8B, TBCA, ENSG00000249372,
ZFYVE16, ENSG00000289317, FAM151B, FAM151B-DT, AC026726.1, RASA1, RNU6-606P, MIR9-2, MEF2C, MEF2C-AS1, POLR3G, MBLAC2, AC123595.1, AC123595.2, MIR2277, ENSG00000287180, ARB2A, ARB2A-DT, AC008840.1, ENSG00000250362, RIOK2, AC008883.3, PAM, GIN1, PPIP5K2,
ENSG00000272523, ENSG00000289260, TSLP, STARD4-AS1, SNORA13, TICAM2, ENSG00000249249, ARL14EPL, HSD17B4, CEP120, AC113398.2, ZNF608, RNU6-752P, AC011416.3, FBN2, ISOC1, CHSY3, ENSG00000251680, RNU7-53P, IRF1, HSPA4, AC113410.4, ENSG00000250244, ENSG00000280104, SKP1,
XTBD1, JADE2, TXNDC15, TIFAB, PKD2L2, ENSG00000250159, EGR1, ENSG00000289267, SIL1, PROB1, DNAJC18, LOC124900193, PFDN1, RPL36P11, CD14, HARS2, HARS1, VTRNA1-3, PCDHB6, RN7SL68P, ARAP3, AC005740.4, PCDH12, SPRY4, LINC01844,
AC005592.2, HMHB1, LARS1, ENSG00000250346, FBXO38, ENSG00000247199, SH3TC2, MIR584, SH3TC2-DT, PCYOX1L, ENSG00000253618, ARSI, RBM22, TNIP1, ENSG00000289970, SLC36A1, TIMD4, ITK, CYFIP2, SOX30, AC025437.3, IL12B, ENSG00000249738, CCNJL, ZBED8,
PANK3, KRT18P41, LCP2, LOC100128059, RANBP17, STK10, CREBRF, BNIP1, ENSG00000253172, ENSG00000289493, STC2, UNC5A, UIMC1, LMAN2, RGS14, DBN1, PDLIM7, DOK3, B4GALT7, N4BP3, NHP2, ENSG00000289726, PHYKPL, COL23A1, CCDC86P2,
ZNF354B, ADAMTS2, AC136628.1, SQSTM1, MRNIP, MRNIP-DT, TBC1D9B, ENSG00000285865, CNOT6, ENSG00000280161, ZFP62, SERPINB1, ENSG00000230438, NQO2-AS1, ENSG00000229282, ENSG00000288840, SLC22A23, FAM50B, ECI2-DT, CDYL, FARS2, LYRM4, F13A1, RREB1, TXNDC5,
EEF1E1, LOC105374910, ENSG00000265818, GCNT2P1, PAK1IP1, C6orf52, MAK, SYCP2L, ELOVL2, ELOVL2-AS1, AL139807.1, NEDD9, ENSG00000290062, LOC124900221, EDN1, PHACTR1, LOC100130357, JARID2, JARID2-AS1, ATXN1, ENSG00000229931, ENSG00000289863, DEK, PRL, C6orf62

Transcription factor: MYB (MYB proto-oncogene, transcription factor)
